Relations of Homo sapiens PROP1 in MSigDB transcription factor motif sets, through Pathway Commons

PROP1 has its expression controlled by ETS2; NF1; PITX2; PRRX2; TCF3; TEAD1; VSX1.